Regulator (lncRNA or gene): MALAT1 (metastasis associated lung adenocarcinoma transcript 1) (part 1 of 2)
Species: Homo sapiens
Database: LncTarD

Positively regulated targets (184):
- ABCA1: Lung adenocarcinoma, cell metastasis(-); Atherosclerosis, ceRNA(miR-17-5p), cancer progression(+); PMID 23243023, 32319624
- ABCA3 (ATP binding cassette subfamily A member 3): Acute lymphocytic leukemia, ceRNA(miR-335-3p), prognosis(+);chemoresistance(+); PMID 30639603
- ABCB6: Colorectal cancer, chemosensitivity(+); PMID 30716387
- ABCC1: Colorectal cancer, chemosensitivity(+); PMID 30716387
- ABCG2: Colorectal cancer, chemosensitivity(+); PMID 30716387
- ACVR2B: Clear cell renal cell carcinoma, ceRNA(miR-194-5p), cancer progression(+); Clear cell renal cell carcinoma, ceRNA(miR-194-5p), apoptosis process(-);cell proliferation(+); PMID 30334578
- ADAMTS5 (ADAM metallopeptidase with thrombospondin type 1 motif 5): Osteoarthritis, ceRNA(miR-145), cell viability(-);cell autophagy(+); PMID 31637891
- ADGRL2: Lung adenocarcinoma, cell metastasis(-); PMID 23243023
- AGR2: Breast cancer, chemoresistance(+); PMID 34964205
- AKAP12: Prostate cancer, ceRNA(miR-145-5p), chemoresistance(+); PMID 29633510
- AKAP9 (A-kinase anchoring protein 9): Colorectal cancer, cell proliferation(+);cell migration(+);cell invasion(+);cell metastasis(+); Colon cancer, cell migration(+);cell invasion(+); PMID 26887056, 25446987, 25546229, 29739426
- AKT1: Cerebral ischemia-reperfusion injury, apoptosis process(-); Osteosarcoma, cell proliferation(+);cell metastasis(+); Cholangiocarcinoma, cell proliferation(+);cell invasion(+);PI4K/AKT signaling pathway(+); Cardiovascular system disease, ceRNA(miR-22), cell survival(+);apoptosis process(-); PMID 28413461, 25431257, 28592124, 30134946, 30188595, 26364720
- AKT3: Gastric adenocarcinoma, ceRNA(miR-181a-5p), cell proliferation(+);apoptosis process(-); PMID 31480991
- ANXA2: Gallbladder cancer, ceRNA(miR-206), cancer progression(+); PMID 27191262
- AR: Prostate cancer, ceRNA(miR-320b), cell proliferation(+);cell cycle(+); PMID 30642743
- ATF4: Steroid-induced avascular necrosis of the femoral head, ceRNA(miR-214), cell differentiation(-); PMID 31678133
- ATG12: Gastric cancer, ceRNA(miR-23b-3p), chemosensitivity(+);cell autophagy(+); Gastric cancer, ceRNA(miR-23b-3p), cell autophagy(+);chemoresistance(+); PMID 29162158, 32712234
- ATG4D: Malignant glioma, ceRNA(miR-101), cell autophagy(+);cell proliferation(+); PMID 28834690
- ATG7: Ovarian cancer, cell autophagy(+);cell invasion(+); PMID 29794480
- AURKB: Lung adenocarcinoma, cell motility(+); PMID 20937273, 29739426
- AXL: Neuroblastoma, cell migration(+);cell invasion(+); PMID 28468579
- BIRC5: Renal cell carcinoma, ceRNA(miR-203), cancer progression(+); PMID 31250518
- BIRC7: Renal cell carcinoma, protein stability, cell proliferation(+);cell metastasis(+); PMID 27655020
- BMI1: Anaplastic large cell lymphoma, histone modification, prognosis(-); PMID 28412742
- BMPR2: Hypertension, ceRNA(has-miR-539-3p), tumorigenesis(+); Hypertension, ceRNA(has-miR-485-3p), tumorigenesis(+); PMID 32109146
- BRWD1: Cervical cancer, sponge, chemoresistance(+);PI3K/AKT signaling pathway(+);apoptosis process(-); PMID 30536307
- CAPNS1 (calpain small subunit 1): Nasopharynx carcinoma, ceRNA(miR-124), cell proliferation(+);cell invasion(+);epithelial to mesenchymal transition(+); PMID 28857668
- CCL21: Gastric cancer, ceRNA(miR-202-3p), cancer progression(+);epithelial to mesenchymal transition(+); PMID 34001131
- CCL5 (C-C motif chemokine ligand 5): Colon cancer, cell migration(+);cell invasion(+); PMID 25546229, 29739426
- CCND1: Osteosarcoma, ceRNA(miR-34a), cell viability(-);cell invasion(-);cell migration(-); Recurrent pregnancy loss, ceRNA(miR-15;miR-383), cell proliferation(+);cell migration(+);cell invasion(+); Urinary bladder cancer, ceRNA(miR-34a), cell proliferation(+);cell migration(+); Osteosarcoma, ceRNA(miR-34a), cancer progression(+);cell viability(-);cell invasion(-);cell migration(-); PMID 30365098, 30173780, 30387807
- CCND2: Recurrent pregnancy loss, ceRNA(miR-375), cell proliferation(+);cell migration(+);cell invasion(+); PMID 30173780
- CD36: Coronary artery disease, transcriptional regulation, inflammatory response(+);chemoresistance(+); PMID 33331582
- CDC6: Bronchopulmonary dysplasia, apoptosis process(-); PMID 29237426
- CDCP1: Lung adenocarcinoma, cell metastasis(-); PMID 23243023
- CDH5 (cadherin 5): Gastric cancer, tumorigenesis(+);angiogenesis(+);cell metastasis(+);vasculogenic mimicry(+); PMID 28268166
- CDK4: Breast cancer, ceRNA(miR-124), cancer progression(+);cell proliferation(+); PMID 26918449
- CDK9 (cyclin dependent kinase 9): Osteosarcoma, ceRNA(miR-206), cancer progression(+); PMID 30076726
- CHUK: Liver cancer, chemosensitivity(-);apoptosis process(+); PMID 29702091
- CKS1B: Esophagus squamous cell carcinoma, radioresistance(+); PMID 27935117
- Clecaspase-3: Retinoblastoma, cell growth(+);apoptosis process(-); Apoptosis and inflammation in human umbilical vein endothelial cells, cell proliferation(-);apoptosis process(+);NF-kB signaling pathway(+); PMID 32894536, 32502356
- Clecaspase-9: Retinoblastoma, cell growth(+);apoptosis process(-); Apoptosis and inflammation in human umbilical vein endothelial cells, cell proliferation(-);apoptosis process(+);NF-kB signaling pathway(+); PMID 32894536, 32502356
- CNR1: Alzheimer's disease, ceRNA(miR-30b), apoptosis process(-);PI3K/AKT signaling pathway(+); PMID 32976819
- COL6A1: Lung adenocarcinoma, cell metastasis(-); PMID 23243023
- COMMD8: Non-small cell lung cancer, ceRNA(miR-613), cancer progression(+);apoptosis process(-);glycolysis(+); PMID 33149680
- CORO1C: Prostate cancer, ceRNA(miR-21-5p), cell invasion(+);cell migration(+);epithelial to mesenchymal transition(+); PMID 31485645
- CREB1: Endometriosis, ceRNA(miR-126-5p), PI3K/AKT signaling pathway(+);apoptosis process(-); PMID 32809092
- CXCR2: Cardiovascular system disease, ceRNA(miR-22), cell survival(+);apoptosis process(-); PMID 30188595, 26364720
- CXCR4: Klatskin's tumor, ceRNA(miR-204-5p), cell proliferation(+);cell migration(+);cell invasion(+); PMID 28059437
- Cyclin D1: Lung adenocarcinoma, cell proliferation(-); PMID 31933847
- desmin: Kidney disease, cell proliferation(-);apoptosis process(+); PMID 33232688
- DHT: Prostate cancer, transcriptional regulation, cell proliferation(+);cell cycle(+); PMID 30642743
- DRD1: Lung adenocarcinoma, cell metastasis(-); PMID 23243023
- E-cadherin: Lung adenocarcinoma, cell migration(-);cell invasion(-); PMID 31933847
- EGFL7: Gastric cancer, histone modification, cell invasion(+);cell metastasis(+); PMID 27259812
- EGFR: Hepatocellular carcinoma, ceRNA(miR-195), cell motility(+);cell growth(+); PMID 28722813
- EIF4E: Asthma, ceRNA(miR-150), cell proliferation(+);cell migration(+); Adrenocortical cancer, ceRNA(miR-497), cell invasion(+);cell migration(+); PMID 31695627, 31085769
- EPAS1 (endothelial PAS domain protein 1): Hepatocellular carcinoma, transcriptional regulation, tumor malignant transformation(+); PMID 26735578
- ET-1: Pregnancy-induced hypertension, ceRNA(miR-150-5p), NF-kB signaling pathway(+); PMID 32246794
- EZH2: Osteosarcoma, interact with protein, cell metastasis(+); Prostate cancer, interact with protein, oncogenic role(+); Renal cell carcinoma, interact with protein, cell proliferation(+);cell invasion(+);apoptosis process(-); Esophagus squamous cell carcinoma, cell proliferation(+);cell migration(+);cell stemness(+); Mantle cell lymphoma, interact with protein, cell proliferation(+);apoptosis process(-); Esophageal cancer, cell metastasis(+);epithelial to mesenchymal transition(+); Gastric cancer, interact with protein, cell metastasis(+); Anaplastic large cell lymphoma, interact with protein, prognosis(-); Colorectal cancer, interact with protein, chemoresistance(+); Multiple myeloma, interact with protein, tumor-suppressive function(-); Pancreatic cancer, interact with protein, cell migration(+);cell invasion(+); Colorectal cancer, ceRNA(miR-363-3p), cell proliferation(+); PMID 28388584, 26516927, 25600645, 27015363, 27998273, 29916899, 30223861, 26871474, 28412742, 28069878, 29290968, 26848980 and 1 more
- FBXW7 (F-box and WD repeat domain containing 7): Malignant glioma, cancer progression(-); PMID 27904771
- FBXW8: Choriocarcinoma, ceRNA(miR-218), cell growth(+);cell proliferation(+); PMID 29096355
- FGF2: Thyroid cancer, angiogenesis(+); Neuroblastoma, angiogenesis(+); PMID 28543663, 26848616
- FHL1 (four and a half LIM domains 1): Lung adenocarcinoma, cell motility(+); PMID 20937273, 29739426
- FOXP2 (forkhead box P2): Lung injury, ceRNA(miR-194-5p), apoptosis process(-);cell proliferation(+); PMID 33118280
- FOXQ1: Invasive bladder transitional cell carcinoma, ceRNA(miR-124), cell growth(+);cell metastasis(+); PMID 29736319
- GLI2: Gastric cancer, ceRNA(miR-202), cancer progression(+); PMID 27887846
- GOLM1: Malignant glioma, ceRNA(miR-384), cell invasion(+);cell migration(+);cell autophagy(+); PMID 32196610
- GPC6: Lung adenocarcinoma, cell metastasis(-); PMID 23243023
- GPNMB: Parkinson's disease, ceRNA(miR-135b-5p), cell proliferation(+);apoptosis process(-); PMID 33726823
- GRB2: Cervical cancer, ceRNA(miR-124), cell growth(+);cell invasion(+); PMID 26242259
- GSK3B: Alzheimer's disease, cell proliferation(-);apoptosis process(+); PMID 30043735
- HIF3A: Chronic periodontitis, ceRNA(miR-769-5p), cell viability(-);inflammatory response(+);apoptosis process(+); PMID 33604388
- HMGA2: Breast cancer, ceRNA(miR-26b), epithelial to mesenchymal transition(+);cell migration(+);cell invasion(+); PMID 34419065
- HMMR: Lung adenocarcinoma, cell motility(+); PMID 20937273, 29739426
- HOXC4: Uveal melanoma, sponge, cancer progression(-); PMID 31913701
- IGF1R: Gastric cancer, cell proliferation(+);cell cycle(+);cell migration(+);cell invasion(+);apoptosis process(-); PMID 27486823, 29739426
- IGF2BP1: Osteoporosis, ceRNA(miR-124-3p), WNT/beta-catenin signaling pathway(-); PMID 34962086
- IL-21R: Gastric cancer, ceRNA(miR-152-3p), tumorigenesis(+);IL-21R/JAK/STAT signaling pathway(+); PMID 30387833
- IQGAP1: Thyroid cancer, cell proliferation(+);cell invasion(+); PMID 27470543
- ITGB1: Melanoma, ceRNA(miR-183), tumorigenesis(+); PMID 27966454
- JAG1: Tongue cancer, ceRNA(miR-124-3p), cell growth(+);cell metastasis(+); Tongue cancer, ceRNA(miR-124), cell invasion(-);epithelial to mesenchymal transition(-); PMID 28260102, 30635938
- KDM5B: Breast cancer, cell migration(+);cell invasion(+); PMID 26917489
- KEAP1: Multiple myeloma, epigenetic regulation, tumor-suppressive function(-); PMID 29487387
- KLF5: Pulmonary hypertension, ceRNA(miR-124-3p.1), cell proliferation(+);cell migration(+); Kidney disease, ceRNA(let-7f), cell proliferation(-);apoptosis process(+); PMID 31257528, 33232688
- KRAS: Gallbladder cancer, ceRNA(miR-206), cancer progression(+); Pancreatic ductal adenocarcinoma, ceRNA(miR-217), cell growth(+);cell proliferation(+);apoptosis process(-); PMID 27191262, 32257946, 28701723
- LATS1: Pancreatic cancer, Hippo/YAP signaling pathway(+);cell proliferation(-);cell migration(-);cell invasion(-);apoptosis process(+); PMID 29215734
- LAYN: Lung adenocarcinoma, cell motility(+); PMID 20937273, 29739426
- LIN28A: Esophagus squamous cell carcinoma, cell proliferation(+);cell migration(+);cell stemness(+); PMID 27015363
- LTBP3: Multiple myeloma, transcriptional regulation, biomarker(+); PMID 25187517
- MAGEA9: Oral squamous cell carcinoma, ceRNA(miR-143-3p), cell proliferation(+);cell migration(+); PMID 32879299
- MAP2K1: Ovarian cancer, cell proliferation(+);cell invasion(+); PMID 27565324
- MAP3K3: Infantile hemangioma, ceRNA(miR-424), cell proliferation(+);cell migration(+);cell invasion(+);apoptosis process(-);tumorigenesis(+); PMID 31610202
- MAPK14: Ovarian cancer, cell proliferation(+);cell invasion(+); PMID 27565324
- MAPK8: Ovarian cancer, cell proliferation(+);cell invasion(+); PMID 27565324
- MAT2A: Cervical cancer, ceRNA(miR-485-5p), cell proliferation(-); PMID 34610246
- MCAM: Lung adenocarcinoma, cell metastasis(-); PMID 23243023
- MDM2: Ischemic stroke, p53 signaling pathway(+); Polycystic ovary syndrome, cell proliferation(+);apoptosis process(-); PMID 30419554, 34883204
- MEF2A: Coronary slow flow, ceRNA(miR-181b-5p), cancer progression(+); Ischemic heart disease, ceRNA(miR-155), cell growth(+);cell proliferation(+); PMID 33545365, 30362213
- MET: Osteosarcoma, ceRNA(miR-34a-5p), cell proliferation(+);cell invasion(+);cell migration(+); Osteosarcoma, ceRNA(miR-34c-5p), cell proliferation(+);cell invasion(+);cell migration(+); PMID 30793707
- MIR122: Gastric cancer, cell proliferation(+);cell cycle(+);cell migration(+);cell invasion(+);apoptosis process(-); PMID 27486823, 29739426
- MIR202: Osteosarcoma, sponge, cell metastasis(+); PMID 32728178
- MIR29A: Multiple myeloma, histone modification, tumor-suppressive function(-); PMID 29290968
- MIR29B1: Multiple myeloma, histone modification, tumor-suppressive function(-); PMID 29290968
- MMP13: Urinary bladder cancer, ceRNA(miR-125b), apoptosis process(-);cell invasion(+); Ovarian cancer, cell growth(+);cell migration(+); PMID 29151968, 27227769
- MMP14: Melanoma, ceRNA(miR-22), cell growth(+);cell metastasis(+); Gastric cancer, tumorigenesis(+);angiogenesis(+);cell metastasis(+);vasculogenic mimicry(+); PMID 27564100, 28268166
- MSL2: Myasthenia gravis, ceRNA(miR-338-3p), DNA damage(+); PMID 30362606
- MTOR: Alzheimer's disease, cell proliferation(-);apoptosis process(+); Hepatocellular carcinoma, cancer progression(+);mTOR signaling pathway(+); Gastric cancer, ceRNA(miR-202-3p), cancer progression(+);epithelial to mesenchymal transition(+); PMID 30043735, 27993818, 34001131
- MYBL2: Esophagus squamous cell carcinoma, cell proliferation(-); PMID 25538231
- NANOG: Esophagus squamous cell carcinoma, cancer progression(+); PMID 27015363
- NEDD9: Non-small cell lung cancer, ceRNA(miR-145-5p), angiogenesis(+);cell invasion(+); PMID 30250297
- NFE2L1: Multiple myeloma, tumor-suppressive function(-); PMID 29487387
- NLRP3: Gouty arthritis, ceRNA(miR-876-5p), inflammatory response(-); PMID 33677310
- NOTCH1: Esophageal cancer, cell metastasis(+);epithelial to mesenchymal transition(+); PMID 29916899, 30223861
- NR3C2: Hypertension, ceRNA(miR-124-3p), cell proliferation(+);apoptosis process(-);cell metastasis(+); PMID 32222724
- NRF2: Atherosclerosis, interact with protein, cell maturation(-); PMID 31305205
- OAS2: Systemic lupus erythematosus, ceRNA(miR-370-3p), inflammatory response(+); Systemic lupus erythematosus, ceRNA(miR-620), inflammatory response(+); Systemic lupus erythematosus, ceRNA(miR-665), inflammatory response(+); Systemic lupus erythematosus, ceRNA(miR-1270), inflammatory response(+); Systemic lupus erythematosus, ceRNA(miR-3064-5p), inflammatory response(+); Systemic lupus erythematosus, ceRNA(miR-6504-5p), inflammatory response(+); PMID 32321151
- OAS3: Systemic lupus erythematosus, ceRNA(miR-370-3p), inflammatory response(+); Systemic lupus erythematosus, ceRNA(miR-620), inflammatory response(+); Systemic lupus erythematosus, ceRNA(miR-665), inflammatory response(+); Systemic lupus erythematosus, ceRNA(miR-1270), inflammatory response(+); Systemic lupus erythematosus, ceRNA(miR-3064-5p), inflammatory response(+); Systemic lupus erythematosus, ceRNA(miR-6504-5p), inflammatory response(+); PMID 32321151
- OASL: Systemic lupus erythematosus, ceRNA(miR-370-3p), inflammatory response(+); Systemic lupus erythematosus, ceRNA(miR-620), inflammatory response(+); Systemic lupus erythematosus, ceRNA(miR-665), inflammatory response(+); Systemic lupus erythematosus, ceRNA(miR-1270), inflammatory response(+); Systemic lupus erythematosus, ceRNA(miR-3064-5p), inflammatory response(+); Systemic lupus erythematosus, ceRNA(miR-6504-5p), inflammatory response(+); PMID 32321151
- p-p65: Apoptosis and inflammation in human umbilical vein endothelial cells, cell proliferation(-);apoptosis process(+);NF-kB signaling pathway(+); PMID 32502356
- P65: Newborn respiratory distress syndrome, interact with protein, apoptosis process(+); PMID 30243953
- PARP1: Liver cancer, chemosensitivity(-);apoptosis process(+); PMID 29702091
- PCNA: Osteosarcoma, cell proliferation(+);cell metastasis(+); PMID 25431257
- PI3K: Alzheimer's disease, cell proliferation(-);apoptosis process(+); Cerebral ischemia-reperfusion injury, apoptosis process(-); Osteosarcoma, cell proliferation(+);cell metastasis(+); Cholangiocarcinoma, cell proliferation(+);cell invasion(+);PI3K/AKT signaling pathway(+); PMID 30043735, 29575939, 28413461, 25431257, 28592124, 30134946
- PIK3CA (phosphatidylinositol-4,5-bisphosphate 3-kinase catalytic subunit alpha): Osteomyelitis, ceRNA(miR-146a), cell proliferation(+);apoptosis process(-); Ischemic stroke, ceRNA(miR-126), cell proliferation(-);apoptosis process(+);PI3K/AKT signaling pathway(-); PMID 31472145, 32591985
- PIK3R1: Pulmonary fibrosis, ceRNA(miR-503), epithelial to mesenchymal transition(+);fibrotic(+); PMID 28900284
- PNPO: Breast cancer, ceRNA(miR-216b-5p), cell proliferation(+);cell migration(+);cell invasion(+);colony formation(+);apoptosis process(-); PMID 30982780
- POSTN: Cervical cancer, ceRNA(miR-202-3p), cell viability(+);cell migration(+);cell invasion(+);epithelial to mesenchymal transition(+);AKT/mTOR signaling pathway(+); PMID 30633360
- POU5F1: Esophagus squamous cell carcinoma, cell proliferation(+);cell migration(+);cell stemness(+); Colorectal cancer, ceRNA(miR-20b-5p), cell stemness(+); PMID 29739426, 27015363, 31012108
- PPP1R13L: Ovarian cancer, ceRNA(miR-506), cell growth(+); PMID 28031721
- PRKCE: Lung adenocarcinoma, cell metastasis(-); PMID 23243023
- PTBP2 (polypyrimidine tract binding protein 2): Colorectal cancer, interact with protein, cell growth(+);cell metastasis(+); PMID 25025966
- PTBP3: Lung adenocarcinoma, cell motility(+); PMID 20937273, 29739426
- PTK2: Gastric cancer, tumorigenesis(+);angiogenesis(+);cell metastasis(+);vasculogenic mimicry(+); PMID 28268166
- PXN: Gastric cancer, tumorigenesis(+);angiogenesis(+);cell metastasis(+);vasculogenic mimicry(+); PMID 28268166
- RAB5A: Malignant glioma, ceRNA(miR-101), cell autophagy(+);cell proliferation(+); PMID 28834690
- RAC1: Human umbilical vein endothelial cell injury, ceRNA(miR-320a), angiogenesis(+); PMID 31408432
- RAP1B: Malignant glioma, ceRNA(miR-101), cell proliferation(+);apoptosis process(-); PMID 28551849
- RET (ret proto-oncogene): Osteosarcoma, ceRNA(miR-129-5p), PI3K/AKT signaling pathway(+);cell stemness(+); PMID 30481748
- RHOA: Osteosarcoma, cell growth(+); Lung adenocarcinoma, ceRNA(miR-429), cell proliferation(+);epithelial to mesenchymal transition(+); PMID 26575981, 31933847
- ROCK1: Osteosarcoma, ceRNA(miR-144-3p), cell growth(+);cell metastasis(+);cell proliferation(+); Osteosarcoma, ceRNA(miR-144-3p), cell invasion(+); PMID 28938647, 26575981, 34771549
- ROCK2: Osteosarcoma, ceRNA(miR-144-3p), cell growth(+);cell metastasis(+);cell proliferation(+); Osteosarcoma, ceRNA(miR-144-3p), cell invasion(+); PMID 28938647, 26575981, 34771549
- RUNX2: Colorectal cancer, ceRNA(miR-15), cell metastasis(+); PMID 31097689
- SATB2: Osteoporosis, ceRNA(miR-34c), cell viability(+); PMID 31659145
- SIRT1: Hepatocellular carcinoma, ceRNA(miR-204), cell migration(+);cell invasion(+); Myocardial ischemia, ceRNA(miR-217), Notch signaling pathway(+);PI3K/AKT signaling pathway(+); Atherosclerosis, cell autophagy(+);apoptosis process(-);p38/MAPK signaling pathway(-);NF-kB signaling pathway(-); PMID 28720061, 30843674, 32183682
- SLAIN2: Colorectal cancer, ceRNA(miR-106b-5p), cell metastasis(+);cell invasion(+); PMID 30797712
- SLC26A2: Lung adenocarcinoma, cell motility(+); PMID 20937273, 29739426
- SMAD1: Colorectal cancer, ceRNA(miR-26a-5p), cancer progression(+); PMID 34313719
- SMAD3: Sepsis, cell proliferation(-); PMID 31494280
- SMAD4: Aortic valve disease, ceRNA(miR-204), cell differentiation(+); Lung adenocarcinoma, ceRNA(miR-26a), epithelial to mesenchymal transition(+); Posterior capsule opacification, ceRNA(miR-204-5p), cell proliferation(+);cell migration(+);epithelial to mesenchymal transition(+); PMID 28522163, 31143769, 33327804
- SNAI1: Melanoma, ceRNA(miR-22), cell growth(+);cell metastasis(+); Hepatocellular carcinoma, ceRNA(miR-22), cancer progression(+); PMID 27564100, 32129914
- SNAI2: Nasopharynx carcinoma, ceRNA(miR-1), radioresistance(+); Urinary bladder cancer, epithelial to mesenchymal transition(+);WNT signaling pathway(+); Hepatocellular carcinoma, ceRNA(miR-124-3p), cell migration(+);cell invasion(+);metastasis process(+); PMID 26482776, 22722759, 31466138
- SOCS1: Atherosclerosis, ceRNA(miR-155), inflammatory response(+);apoptosis process(-); Atherosclerosis, ceRNA(miR-155), apoptosis process(-);JAK-STAT signaling pathway(-); PMID 30314869
- SOCS3 (suppressor of cytokine signaling 3): Diabetes mellitus, ceRNA(miR-361-3p), cell injury(+);apoptosis process(+); PMID 32509100
- SOX13: Multiple myeloma, ceRNA(miR-1271-5p), tumorigenesis(+);cell invasion(+); PMID 31953613
- SOX2 (SRY-box transcription factor 2): Pancreatic cancer, chemoresistance(-);self-renewal(+);cell stemness(+); Gastric cancer, protien stability, cell stemness(+); PMID 25811929, 31037832
- SOX4 (SRY-box transcription factor 4): Osteosarcoma, ceRNA(miR-449a), cell proliferation(+);cell invasion(+);cell migration(+); Osteosarcoma, ceRNA(miR-449b), cell proliferation(+);cell invasion(+);cell migration(+); PMID 30793707
- SOX9: Colorectal cancer, ceRNA(miR-145), cell cycle(-);apoptosis process(-);cell viability(+);cell metastasis(+); PMID 30285605
- SP1: Lung adenocarcinoma, interact with protein, tumorigenesis(+); Multiple myeloma, interact with protein, biomarker;tumor-suppressive function(-); PMID 29575609, 25187517, 29290968
- SP7: Lung adenocarcinoma, ceRNA(miR-96), cell differentiation(+); PMID 34456284
- SRSF1: Hepatocellular carcinoma, cancer progression(+);WNT signaling pathway(+); Colorectal cancer, cell proliferation(+);cell invasion(+);cell metastasis(+); Gastric cancer, ceRNA(miR-202-3p), cancer progression(+);epithelial to mesenchymal transition(+); PMID 27993818, 26887056, 34001131
